VAMP3 (Homo sapiens): relations recorded in curated interaction databases

VAMP3 interacts with ACAP1 (BIND/HPRD) [PMID 15525538]; AHNAK2 (IntAct/BioGRID) [PMID 32296183]; AIG1 (IntAct/BioGRID) [PMID 32296183]; ANKFY1 (BioGRID) [PMID 34079125]; ANLN (BioGRID) [PMID 33961781]; ANO6 (BioGRID) [PMID 35271311]; APP (BioGRID) [PMID 21832049]; AQP6 (IntAct/BioGRID) [PMID 32296183]; ARF6 (BioGRID) [PMID 34079125]; ARL13B (IntAct/BioGRID) [PMID 32296183]; ASPH (BioGRID) [PMID 33961781]; ATP11C (BioGRID) [PMID 35271311]; ATP1A1 (BioGRID) [PMID 35271311]; ATP1B3 (BioGRID) [PMID 35271311]; ATP2A1 (BioGRID) [PMID 34079125]; ATP4A (BioGRID) [PMID 17255364]; ATP6AP2 (BioGRID) [PMID 35271311]; ATP6V0A1 (BioGRID) [PMID 35271311]; ATP6V0A2 (BioGRID) [PMID 35271311]; ATP6V0C (BioGRID) [PMID 35271311]; ATP6V0D1 (BioGRID) [PMID 35271311]; ATP6V1A (BioGRID) [PMID 35271311]; ATP6V1B2 (BioGRID) [PMID 35271311]; ATP6V1C2 (BioGRID) [PMID 33961781]; ATP6V1G2-DDX39B (BioGRID) [PMID 35271311].
VAMP3 interacts with ATP9A (BioGRID) [PMID 35271311]; B3GAT1 (BioGRID) [PMID 34079125]; BCAP31 (BioGRID/HPRD) [PMID 9396746]; BCL2L13 (IntAct/BioGRID) [PMID 25416956]; BET1 (IntAct/BioGRID) [PMID 29568061]; BET1L (BioGRID) [PMID 35271311]; BIK (IntAct/BioGRID) [PMID 32296183]; BSCL2 (IntAct/BioGRID) [PMID 32296183]; BSND (IntAct/BioGRID) [PMID 32296183]; C11orf52 (BioGRID) [PMID 34079125]; C8orf82 (BioGRID) [PMID 32877691]; CALD1 (BioGRID) [PMID 35271311]; CAV1 (BioGRID) [PMID 34079125]; CCDC6 (BioGRID) [PMID 35384245]; CCDC8 (BioGRID) [PMID 24711643]; CD4 (IntAct/BioGRID) [PMID 28514442, 33961781]; CD53 (BioGRID) [PMID 33961781]; CD79A (IntAct/BioGRID) [PMID 32296183]; CD81 (IntAct/BioGRID) [PMID 32900848, 35271311]; CDC42 (BioGRID) [PMID 31871319]; CDH1 (BioGRID) [PMID 25468996]; CENPA (BioGRID) [PMID 34079125]; CENPM (BioGRID) [PMID 33961781]; CFTR (IntAct) [PMID 36012204]; CIAO2A (IntAct/BioGRID) [PMID 32296183].
VAMP3 interacts with CLDN7 (IntAct/BioGRID) [PMID 32296183]; CLEC14A (IntAct/BioGRID) [PMID 32296183]; CLTA (BioGRID) [PMID 35271311]; COMT (IntAct/BioGRID) [PMID 32296183]; COX8A (BioGRID) [PMID 34079125]; CPLX1 (IntAct/BioGRID) [PMID 28514442, 33961781]; CRTC3 (BioGRID) [PMID 35271311]; CRYAA (BioGRID) [PMID 33961781]; CTBP1 (IntAct) [PMID 31041561]; CXADR (BioGRID) [PMID 34079125]; DDB1 (IntAct) [PMID 16169070]; DERL1 (BioGRID) [PMID 34079125]; DIRAS3 (BioGRID) [PMID 34079125]; DNAJC5 (IntAct/BioGRID) [PMID 29997244]; DSG2 (BioGRID) [PMID 35271311]; DUSP22 (IntAct/BioGRID) [PMID 28514442, 33961781]; EBAG9 (BioGRID) [PMID 34079125]; EBP (IntAct/BioGRID) [PMID 32296183]; EIF1B (IntAct) [PMID 17353931]; EIF2B2 (IntAct/BioGRID) [PMID 28514442, 33961781]; ELOVL4 (IntAct/BioGRID) [PMID 32296183]; ELOVL5 (BioGRID) [PMID 34079125]; EMP3 (IntAct) [PMID 30614533]; ENPP4 (BioGRID) [PMID 35271311]; ENPP6 (IntAct/BioGRID) [PMID 26186194, 28514442].
VAMP3 interacts with EPB41 (IntAct) [PMID 17353931]; EPHB2 (IntAct/BioGRID) [PMID 35384245]; ERGIC1 (BioGRID) [PMID 34079125]; ERGIC3 (IntAct/BioGRID) [PMID 32296183]; FAM174A (IntAct/BioGRID) [PMID 32296183]; FAM174C (BioGRID) [PMID 35271311]; FAM209A (IntAct/BioGRID) [PMID 32296183]; FAM210B (IntAct/BioGRID) [PMID 32296183]; FAM24B (BioGRID) [PMID 33961781]; FAM9C (BioGRID) [PMID 33961781]; FGFR4 (IntAct/BioGRID) [PMID 35384245]; FHIP2A (IntAct) [PMID 34882091]; FIS1 (BioGRID) [PMID 32877691]; GJA1 (BioGRID) [PMID 34079125]; GJD3 (BioGRID) [PMID 34079125]; GOLPH3 (BioGRID) [PMID 33961781]; GORAB (IntAct/BioGRID) [PMID 32296183]; GOSR1 (BioGRID) [PMID 35271311]; GPR183 (IntAct/BioGRID) [PMID 26186194, 28514442]; GPRC5B (BioGRID) [PMID 33961781]; GPX8 (IntAct/BioGRID) [PMID 32296183]; GSX1 (BioGRID) [PMID 33961781]; HOXC9 (BioGRID) [PMID 33961781]; HRAS (IntAct/BioGRID) [PMID 30194290, 30442766]; HSD17B11 (BioGRID) [PMID 34079125].
VAMP3 interacts with HSD3B7 (BioGRID) [PMID 34079125]; HUWE1 (IntAct) [PMID 26496610]; ICE2 (BioGRID) [PMID 33961781]; IFITM3 (BioGRID) [PMID 34709727]; IGF2R (BioGRID) [PMID 35271311]; IKBKE (IntAct) [PMID 17353931]; IKBKG (IntAct/BioGRID) [PMID 20098747]; IL32 (BioGRID) [PMID 33961781]; IPPK (IntAct/BioGRID) [PMID 28514442]; JPH4 (IntAct/BioGRID) [PMID 28514442]; KAT5 (IntAct) [PMID 32814053]; KCNE3 (BioGRID) [PMID 33961781]; KCNK3 (IntAct) [PMID 36012204]; KCNK5 (IntAct/BioGRID) [PMID 32296183]; KIFAP3 (IntAct/BioGRID) [PMID 28514442, 33961781]; KIR2DL1 (BioGRID) [PMID 33961781]; KIR2DL4 (BioGRID) [PMID 33961781]; KRAS (IntAct/BioGRID) [PMID 30194290, 30442766, 34079125]; KRTCAP3 (BioGRID) [PMID 33961781]; LAMP1 (IntAct/BioGRID) [PMID 29568061, 34079125, 35271311]; LAMP2 (BioGRID) [PMID 34079125]; LAMP3 (BioGRID) [PMID 34079125]; LAMTOR1 (BioGRID) [PMID 34079125]; LAMTOR2 (BioGRID) [PMID 35271311]; LHFPL2 (BioGRID) [PMID 33961781].
VAMP3 interacts with LHFPL5 (IntAct/BioGRID) [PMID 32296183]; LMAN1 (BioGRID) [PMID 34079125]; LMBRD1 (BioGRID) [PMID 35271311]; LMNA (BioGRID) [PMID 24623722]; LMO3 (IntAct) [PMID 32814053]; LRRIQ1 (IntAct/BioGRID) [PMID 28514442, 33961781]; LYN (BioGRID) [PMID 34079125]; MALL (BioGRID) [PMID 33961781]; MANSC1 (IntAct/BioGRID) [PMID 28514442, 33961781]; MAP1LC3B (BioGRID) [PMID 27791468]; MAPT (IntAct) [PMID 35063084]; MARCKS (BioGRID) [PMID 34079125]; MCTS1 (BioGRID) [PMID 33961781]; MED21 (IntAct/BioGRID) [PMID 28514442, 33961781]; MGST2 (IntAct/BioGRID) [PMID 32296183]; MGST3 (IntAct/BioGRID) [PMID 32296183]; MICA (IntAct/BioGRID) [PMID 26186194, 28514442, 33961781]; MLC1 (BioGRID) [PMID 33961781]; MLH1 (BioGRID) [PMID 33961781]; MOB2 (BioGRID) [PMID 37536630]; MOB3C (BioGRID) [PMID 37536630]; MTRF1 (BioGRID) [PMID 33961781]; MTRFR (BioGRID) [PMID 32877691]; MUS81 (BioGRID) [PMID 33961781]; NAPA (IntAct/BioGRID/HPRD) [PMID 8973549, 30833792, 33961781, 35271311].
VAMP3 interacts with NAPB (HPRD) [PMID 9817754]; NAPG (BioGRID) [PMID 33961781]; NCAPD3 (IntAct) [PMID 29028794]; NELFE (IntAct/BioGRID/HPRD) [PMID 16169070]; NEMP1 (IntAct/BioGRID) [PMID 32296183]; NIPAL1 (BioGRID) [PMID 33961781]; NRAS (IntAct/BioGRID) [PMID 30194290, 30442766, 30639242]; NRSN1 (BioGRID) [PMID 33961781]; NSF (BioGRID/HPRD) [PMID 8973549, 35271311]; OCLN (BioGRID) [PMID 34079125]; PACC1 (IntAct/BioGRID) [PMID 28514442, 33961781]; PANX1 (BioGRID) [PMID 34079125]; PCM1 (BioGRID) [PMID 35384245]; PDZK1IP1 (IntAct/BioGRID) [PMID 32296183]; PI4K2A (BioGRID) [PMID 33961781]; PIGO (BioGRID) [PMID 33961781]; PINX1 (IntAct) [PMID 17353931]; PLEKHO1 (IntAct/BioGRID) [PMID 32296183]; PMAIP1 (BioGRID) [PMID 32913203]; PMS1 (IntAct/BioGRID) [PMID 28514442]; PPM1H (IntAct/BioGRID) [PMID 27880917]; PRKAB1 (IntAct) [PMID 17353931]; PSEN1 (BioGRID) [PMID 35271311]; PTGES (IntAct/BioGRID) [PMID 32296183]; PTP4A2 (BioGRID) [PMID 36300783].
VAMP3 interacts with PTPN1 (BioGRID) [PMID 32877691]; PTTG1IP (BioGRID) [PMID 35271311]; RAB11A (IntAct/BioGRID) [PMID 26553929, 29568061, 34079125, 35271311, 37232246]; RAB11B (BioGRID) [PMID 35271311]; RAB14 (BioGRID) [PMID 35271311]; RAB1A (BioGRID) [PMID 35271311]; RAB1B (BioGRID) [PMID 35271311]; RAB25 (BioGRID) [PMID 37232246]; RAB2A (BioGRID) [PMID 34079125, 35271311]; RAB35 (BioGRID) [PMID 34079125]; RAB3B (BioGRID) [PMID 34079125]; RAB4A (BioGRID) [PMID 34079125, 35271311, 37232246]; RAB5A (IntAct/BioGRID) [PMID 29568061, 34079125, 35271311]; RAB5C (BioGRID) [PMID 34079125, 35271311]; RAB7A (BioGRID) [PMID 35271311]; RAB8A (BioGRID) [PMID 26553929]; RAB9A (IntAct/BioGRID) [PMID 29568061, 34079125]; RAC1 (BioGRID) [PMID 31871319]; RAC2 (BioGRID) [PMID 31871319]; RAC3 (BioGRID) [PMID 31871319]; RET (IntAct/BioGRID) [PMID 35384245]; RETREG3 (IntAct/BioGRID) [PMID 32296183]; RHBDD1 (BioGRID) [PMID 31177093]; RHBDF2 (BioGRID) [PMID 31177093]; RHOA (BioGRID) [PMID 31871319].
VAMP3 interacts with RHOB (BioGRID) [PMID 31871319, 34079125]; RHOC (BioGRID) [PMID 31871319]; RHOD (BioGRID) [PMID 31871319]; RHOF (BioGRID) [PMID 31871319]; RHOG (BioGRID) [PMID 31871319]; RHOH (BioGRID) [PMID 31871319]; RHOJ (BioGRID) [PMID 31871319]; RHOQ (BioGRID) [PMID 31871319]; RHOU (BioGRID) [PMID 31871319]; RHOV (BioGRID) [PMID 31871319]; RINT1 (IntAct/BioGRID) [PMID 28514442, 33961781]; RMDN3 (IntAct/BioGRID) [PMID 32296183]; RND1 (BioGRID) [PMID 31871319]; RND2 (BioGRID) [PMID 31871319]; RND3 (BioGRID) [PMID 31871319]; RNF11 (IntAct/BioGRID) [PMID 28514442]; RNF149 (BioGRID) [PMID 33961781]; RNF4 (BioGRID) [PMID 29180619]; RPL35A (BioGRID) [PMID 33961781]; RPN2 (BioGRID) [PMID 34079125]; RPS6KA2 (BioGRID) [PMID 31678930]; RYBP (IntAct) [PMID 34316702]; SAR1A (IntAct/BioGRID) [PMID 32296183]; SCAMP1 (BioGRID) [PMID 35271311]; SCAMP2 (BioGRID) [PMID 35271311].
VAMP3 interacts with SCAMP5 (IntAct) [PMID 19234194]; SCARB2 (IntAct/BioGRID) [PMID 28514442, 33961781]; SCGN (BioGRID) [PMID 33961781]; SCN3B (IntAct/BioGRID) [PMID 32296183]; SEC61B (BioGRID/HPRD) [PMID 16169070, 34079125]; SERBP1 (BioGRID) [PMID 33961781]; SERINC2 (BioGRID) [PMID 33961781]; SETDB1 (IntAct) [PMID 32814053]; SFT2D1 (BioGRID) [PMID 33961781]; SFT2D3 (BioGRID) [PMID 35271311]; SLC10A1 (IntAct/BioGRID) [PMID 32296183]; SLC16A1 (BioGRID) [PMID 35271311]; SLC16A2 (BioGRID) [PMID 32296183]; SLC19A1 (BioGRID) [PMID 35271311]; SLC1A5 (BioGRID) [PMID 35271311]; SLC2A1 (BioGRID) [PMID 35271311]; SLC3A2 (BioGRID) [PMID 22939629]; SLC6A15 (BioGRID) [PMID 35271311]; SLCO1B1 (IntAct/BioGRID) [PMID 28514442, 33961781]; SNAP23 (BIND/IntAct/BioGRID/HPRD) [PMID 10820264, 12556468, 12828989, 15610015, 24373201, 26359495 and 1 more]; SNAP25 (IntAct/HPRD) [PMID 9817754, 12130530]; SNAP29 (IntAct/BioGRID) [PMID 32296183, 33961781, 35271311]; SNAP47 (IntAct) [PMID 26359495]; SNRNP27 (IntAct/BioGRID) [PMID 28514442, 33961781]; SPAST (BioGRID) [PMID 33961781].
VAMP3 interacts with SRGAP3 (BioGRID) [PMID 33961781]; STEAP3 (BioGRID) [PMID 35271311]; STX10 (BioGRID) [PMID 35271311]; STX11 (IntAct/BioGRID) [PMID 28514442, 33961781]; STX12 (IntAct/DIP/BioGRID/HPRD) [PMID 9817754, 25799061, 26186194, 28514442, 33961781, 35271311]; STX16 (DIP/BioGRID/HPRD) [PMID 11839770, 25799061]; STX18 (BioGRID) [PMID 33961781]; STX19 (IntAct/BioGRID) [PMID 26186194, 28514442, 33961781]; STX1A (IntAct/BioGRID) [PMID 32296183]; STX2 (IntAct/BioGRID) [PMID 12828989, 24373201, 32296183]; STX3 (IntAct/BioGRID/HPRD) [PMID 9701566, 12828989, 26186194, 26553929, 28514442, 33961781]; STX4 (IntAct/BioGRID/HPRD) [PMID 8973549, 10820264, 12130530, 12828989, 16189514, 25416956 and 3 more]; STX6 (IntAct/DIP/BioGRID) [PMID 11839770, 19557002, 25799061, 26186194, 27791468, 28514442 and 3 more]; STX7 (IntAct/BioGRID/HPRD) [PMID 11278762, 19557002, 26186194, 28514442, 33961781, 34079125 and 1 more]; STX8 (IntAct/BioGRID/HPRD) [PMID 11278762, 19557002, 33961781, 35271311]; STYK1 (IntAct/BioGRID) [PMID 35384245]; SYPL1 (IntAct/BioGRID) [PMID 28514442, 33961781, 35271311]; SYPL2 (IntAct/BioGRID) [PMID 28514442]; SYT6 (BioGRID) [PMID 33961781]; TCTN2 (IntAct/BioGRID) [PMID 26638075]; TEX101 (IntAct) [PMID 30097533]; TFRC (BioGRID) [PMID 34709727, 35271311]; TGFA (BioGRID) [PMID 33961781]; TGOLN2 (IntAct/BioGRID) [PMID 29568061]; TIMMDC1 (BioGRID) [PMID 33961781].
VAMP3 interacts with TINF2 (IntAct/BioGRID) [PMID 26496610]; TM4SF19 (IntAct/BioGRID) [PMID 32296183]; TM4SF20 (IntAct/BioGRID) [PMID 32296183]; TM4SF5 (BioGRID) [PMID 33961781]; TMEM17 (IntAct/BioGRID) [PMID 26638075]; TMEM216 (IntAct/BioGRID) [PMID 26638075]; TMEM237 (IntAct/BioGRID) [PMID 32296183]; TMEM30A (BioGRID) [PMID 35271311]; TMEM31 (BioGRID) [PMID 32296183]; TMEM35A (IntAct/BioGRID) [PMID 32296183]; TMEM52B (IntAct/BioGRID) [PMID 32296183]; TMEM63C (BioGRID) [PMID 33961781]; TMEM86B (IntAct/BioGRID) [PMID 32296183]; TMEM98 (BioGRID) [PMID 33961781]; TMPPE (IntAct/BioGRID) [PMID 32296183]; TMT1A (BioGRID) [PMID 34079125]; TMX2 (IntAct/BioGRID) [PMID 32296183]; TNFRSF10B (IntAct/BioGRID) [PMID 26186194, 28514442, 33961781]; TNFRSF10C (BioGRID) [PMID 33961781]; TPCN2 (IntAct/BioGRID) [PMID 28514442, 33961781]; TRIM25 (BioGRID) [PMID 29117863]; TSPAN31 (BioGRID) [PMID 33961781]; UBA5 (BioGRID) [PMID 33961781]; UBC (IntAct) [PMID 22118466]; USE1 (BioGRID) [PMID 33961781].
VAMP3 interacts with USP47 (IntAct/BioGRID) [PMID 28514442, 33961781]; VAC14 (IntAct/BioGRID) [PMID 28514442]; VAMP2 (BioGRID/HPRD) [PMID 8973549, 9817754, 11278762, 12130530, 35271311]; VAMP4 (DIP) [PMID 25799061]; VAMP5 (BioGRID) [PMID 33961781]; VAMP7 (BioGRID/HPRD) [PMID 11278762, 35271311]; VAMP8 (BioGRID/HPRD) [PMID 11278762, 12130530, 35271311]; VEGFD (IntAct/BioGRID) [PMID 27107012]; VHL (IntAct) [PMID 17353931]; VPS45 (BioGRID) [PMID 35271311]; VPS50 (IntAct/DIP) [PMID 25799061]; VPS51 (DIP) [PMID 25799061]; VPS52 (DIP) [PMID 25799061]; VPS53 (DIP) [PMID 25799061]; VSIR (IntAct/BioGRID) [PMID 32296183]; VTI1A (DIP/BioGRID) [PMID 11839770, 25799061, 35271311]; VTI1B (IntAct/BioGRID/HPRD) [PMID 11278762, 26186194, 27791468, 28514442, 33961781, 35271311]; WASH3P (BioGRID) [PMID 33961781]; WDFY1 (IntAct/BioGRID) [PMID 28514442, 33961781, 35271311]; WDFY2 (IntAct/BioGRID) [PMID 26186194, 28514442, 33961781]; YWHAG (IntAct) [PMID 32814053]; ZC4H2 (BioGRID) [PMID 33961781]; ZDHHC5 (IntAct) [PMID 31402609]; ZFPL1 (BioGRID) [PMID 34079125]; ZMYM6 (BioGRID) [PMID 33961781].
VAMP3 interacts with ZRANB1 (BioGRID) [PMID 35944360]; ZSCAN21 (BioGRID) [PMID 33961781].
VAMP3 is in a complex with NAPB (CORUM) [PMID 9817754]; SNAP23 (CORUM) [PMID 12130530]; SNAP25 (CORUM) [PMID 9817754]; STX12 (CORUM) [PMID 9817754]; STX16 (CORUM) [PMID 11839770]; STX4 (CORUM) [PMID 12130530]; STX6 (CORUM) [PMID 11839770]; VAMP2 (CORUM) [PMID 9817754]; VAMP4 (CORUM) [PMID 11839770]; VAMP8 (CORUM) [PMID 11839770, 12130530]; VTI1A (CORUM) [PMID 11839770].